Organism: Mus musculus
Source: miEAA, GO Annotations indirect mature

microRNAs (7):
mmu-miR-466q, mmu-miR-466f-3p, mmu-miR-873a-5p, mmu-miR-467f, mmu-miR-345-5p, mmu-miR-7684-3p, mmu-miR-669c-3p

microRNA set: mRNA (adenine-N1-)-methyltransferase activity (GO:0061953)
